Gene list: DEAD/H-box RNA helicase binding (GO:0017151)
Species: Caenorhabditis elegans
Database: WormEnrichr library GO Molecular Function 2018
Set type: genes annotated to a Gene Ontology molecular function

Genes (17):
csn-5, daf-16, ergo-1, glh-1, glh-3, kgb-1, let-92, mep-1, nhl-2, paa-1, pan-1, rad-51, rde-1, rrf-1, smg-5, wago-1, zyx-1
